Retinitis Pigmentosa
Homo sapiens, Harmonizome dataset HuGE Navigator Gene-Phenotype Associations

A retinal degeneration characterized by the gradual deterioration of the photoreceptors or the retinal pigment epithelium of the retina leading to progressive sight loss. (Human Disease Ontology, DOID_10584)

Set type: phenotype
Association: gene-phenotype associations by automated GWAS curation
Measurement: genetic association by text-mining

Genes (67):
- AAR2 (AAR2 splicing factor)
- ABCA4 (ATP binding cassette subfamily A member 4)
- ADCY4 (adenylate cyclase 4)
- ARMS2 (age-related maculopathy susceptibility 2)
- BBS1 (Bardet-Biedl syndrome 1)
- BCL2L2 (BCL2 like 2)
- CA4 (carbonic anhydrase 4)
- CDHR1 (cadherin related family member 1)
- CEP290 (centrosomal protein 290)
- CERKL (CERK like autophagy regulator)
- CLN3 (CLN3 lysosomal/endosomal transmembrane protein, battenin)
- CNGB1 (cyclic nucleotide gated channel subunit beta 1)
- CNGB3 (cyclic nucleotide gated channel subunit beta 3)
- CRB1 (crumbs cell polarity complex component 1)
- CRX (cone-rod homeobox)
- DAD1 (defender against cell death 1)
- EFTUD2 (elongation factor Tu GTP binding domain containing 2)
- EYS (EGF-like photoreceptor maintenance factor)
- FAM161A (FAM161 centrosomal protein A)
- FSCN2 (fascin actin-bundling protein 2, retinal)
- GNB1 (G protein subunit beta 1)
- GUCY2D (guanylate cyclase 2D, retinal)
- IMPDH1 (inosine monophosphate dehydrogenase 1)
- IQCB1 (IQ motif containing B1)
- IRF9 (interferon regulatory factor 9)
- KCNV2 (potassium voltage-gated channel modifier subfamily V member 2)
- KLHL7 (kelch like family member 7)
- LCA5 (lebercilin LCA5)
- LRAT (lecithin retinol acyltransferase)
- MERTK (MER proto-oncogene, tyrosine kinase)
- MMP14 (matrix metallopeptidase 14)
- NR2E3 (nuclear receptor subfamily 2 group E member 3)
- NRL (neural retina leucine zipper)
- OXA1L (OXA1L mitochondrial inner membrane insertase)
- PCARE (photoreceptor cilium actin regulator)
- PCDH15 (protocadherin related 15)
- PDC (phosducin)
- PDE6A (phosphodiesterase 6A)
- PDE6B (phosphodiesterase 6B)
- PDE6C (phosphodiesterase 6C)
- PRPF3 (pre-mRNA processing factor 3)
- PRPF31 (pre-mRNA processing factor 31)
- PRPF4 (pre-mRNA splicing tri-snRNP complex factor PRPF4)
- PRPF8 (pre-mRNA processing factor 8)
- PRPH2 (peripherin 2)
- RBP1 (retinol binding protein 1)
- RBP3 (retinol binding protein 3)
- RDH12 (retinol dehydrogenase 12)
- RGR (retinal G protein coupled receptor)
- RHO (rhodopsin)
- RLBP1 (retinaldehyde binding protein 1)
- RP1 (RP1 axonemal microtubule associated)
- RP1L1 (RP1 like 1)
- RP2 (RP2 activator of ARL3 GTPase)
- RP9 (RP9 pre-mRNA splicing factor)
- RPE65 (retinoid isomerohydrolase RPE65)
- RPGR (retinitis pigmentosa GTPase regulator)
- RPGRIP1 (RPGR interacting protein 1)
- RPGRIP1L (RPGRIP1 like)
- SALL2 (spalt like transcription factor 2)
- SLC7A14 (solute carrier family 7 member 14)
- SNU13 (small nuclear ribonucleoprotein 13)
- TOPORS (TOP1 binding arginine/serine rich protein, E3 ubiquitin ligase)
- TULP1 (TUB like protein 1)
- UNC119 (unc-119 lipid binding chaperone)
- USH2A (usherin)
- ZNF219 (zinc finger protein 219)
